Gene set: WM115
Species: Homo sapiens
Database: Harmonizome dataset CCLE Cell Line Gene Expression Profiles
Set type: cell line
Association: gene-cell line associations by differential expression of gene across cell lines
Measurement: gene expression by microarray

High expression (371):
CYTL1, ST8SIA5, SYT6, RFTN2, VIPR1, PCDHGC3, ERCC1, TMEM171, EXTL1, REM1, PTPRZ1, GAS7, AQP1, ZNF827, CHST1, DEFB124, LGI4, CERT1, RHOC, ARHGEF11, ST3GAL4, PCDHGA11, IFFO1, SSH1, FRMD8,
IFNGR2, LOC730098, MOSMO, CAVIN3, C3orf70, FOXD2, IBSP, FOXD3, NEUROG2, FLT1, NTM, SPRY4, OLFML2A, SNRPB2, TAMALIN, KLF9, PLXNB3, HMG20B, IGSF3, ITIH6, NPTX1, GNG2, GDNF, RCVRN, CDH19,
MEGF8, TNFRSF10D, STK32B, KCNN4, PCDHB15, SCFD2, PDGFA, FRMD5, TMTC2, STK10, HNRNPA2B1, SH2B3, TRIM51, TRIM48, ZCCHC24, SASH1, DAG1, MCF2L, KIAA1549L, AHRR, LOXL3, TRAF1, MMP17, SIPA1L2, MFSD12,
CD200, PHLDA3, S100B, ANO4, MYH10, ADAMTS9, FRMD4A, CADM4, NFATC2, SMTN, PHTF1, BCHE, CD58, CD36, MPZ, STRA6, MAG, GAL3ST4, FGFBP2, ABCB4, VPS41, CSPG4, APOD, CD163L1, POLK,
GPR155, PRNP, MPG, MMP16, TPMT, PTCH1, AMOTL1, LMF1, CUBN, LINC00327, MOSPD2, CHST2, LOC100130938, CNP, SLC35F1, MYOZ2, PTCHD1, CTTNBP2NL, SPTBN5, LINC00189, RHOJ, ITIH5, FREM2, SDC3, LMNA,
FHDC1, LPL, AFAP1L1, ARHGAP35, CSRP2, INKA2, LAMA4, NKAIN3, GALNT11, GALNT2, SRGAP2, MAML3, PRKAR1B, SYNE3, GIPC3, SLC6A6, ITGA11, GRIK2, PTCHD4, STEAP1B, TIMP3, HPS5, ARHGEF5, EGR3, BTN2A1,
SYNM, RPL23AP32, PFKFB4, PKNOX2, CSDE1, LINC02915, C7orf25, SPATA13, MRPS18A, CLDN20, RGS3, DCTN3, TNPO1, MAN1A2, FAM120B, BBS12, CD59, FREM1, SNX10, CYB5R2, MMP8, SLC20A1, SH3D19, CCDC9B, FGL2,
FZD9, OLIG2, SMIM29, HIVEP3, ITGB3, KIAA0232, FMN2, LOC100507516, ADAMTS17, KBTBD2, ANGPT2, ABCA9, GRB10, SCARA5, TNFRSF19, KIAA1755, SFRP1, SHISAL1, FXYD1, MMP1, TOMM7, HERC2, GSN, PTGFRN, PLOD3,
OLFML3, KIRREL1, ZC3H7A, ATP1A1-AS1, COL15A1, SPRED1, KLHL29, SSR4P1, CLCC1, RCAN1, FLRT3, TAFA2, DAB1, ETV1, SLC23A2, SEPTIN7, MDGA2, GULP1, LAMTOR5, THEM4, PCSK5, LOXL4, SERTAD4, CSF1, TFAP2C,
C8orf48, ANKH, CCDC102B, GALT, SCRG1, PLA2G7, EIF2AK4, BACH1, PTPN12, PCDH12, SYN3, RHBDF1, VIT, POU3F2, CUX1, ACAN, SOX8, GALNT13, LOC401052, PCDHB13, RNF128, DAAM2, LYPD1, GNG7, UGP2,
FAM225A, COL23A1, ROBO4, ITGB8, PCDHB12, GRIK1, ACTN2, HUS1B, CDKN1C, ETFB, QKI, PYGB, NRXN3, HYCC1, PMP22, NID1, SLC67A1-AS, CTNNBIP1, DCPS, ADRA2A, TMEM242, ZNF697, ASTN2, PRIMA1, PDE1C,
CBX3, S1PR2, SPESP1, NCAM2, GFRA2, MICAL3, SHC4, COL13A1, CADM3, PPP1R12B, FXYD7, CYP7B1, TAF13, LOC100133039, FKBP7, COTL1, HMCN1, GLUD2, SNX8, TXK, MORN2, NCAM1, PAQR8, RHBDD2, PTPRN2,
VGLL4, SEMA3B, MAGED2, TRIB2, CYB561D1, COL10A1, TNS3, TRAV16, LPP-AS2, NR4A2, HFE, TUBB2A, BCAS2, ENDOD1, HUS1, CMTM5, KRCC1, RASA3, ROPN1, HS3ST5, SECISBP2L, MC1R, SCUBE3, NGFR, SHISA4,
RASSF4, COXFA4, SHROOM2, FAT3, DUSP4, ST8SIA2, FBXL13, ANGPT1, STK17A, TEX41, KANK2, DBNL, UBE2D4, CPXM2, GAD1, SERPINE2, OSBPL3, LRAT, PHC2, LRRFIP2, FABP7, ZMYND8, FBXO7, IL1RAPL1, ADAMTS9-AS1,
TMEM121, FARP2, LINC00314, EN2, ITM2C, ATOSB, PLAT, B4GALT6, SNAI1, SDCCAG8, CLN8, KHDRBS3, LSAMP, SLC5A4, SGCD, GLB1L, DSTYK, UBE2R2, YAE1, FAM89A, SHROOM4

Low expression (290):
NT5C2, MPZL1, PRB4, ZC3H11D, BIRC7, LOC729296, LINC01551, ITGB6, FLJ31356, FOXS1, LNX2, SUPV3L1, DPH5, SLC6A19, ZNF876P, PNP, PPA1, LRRC47, HSPA12B, SLC12A5, CXCR3, GCLM, SLC15A4, MTTP, TTTY5,
LETMD1, JAKMIP2, SERP1, PPP2R2C, TSPEAR-AS2, DMBX1, COX15, SLC60A1, DMP1, ANKRD30A, TSC22D2, PXMP2, MARCO, TP53INP1, ZCCHC13, INSL5, AKR1A1, ABCC1, DDX23, MS4A8, NPVF, LOC100506406, ATF1, HEYL, LOC255654,
SMPD3, FOXP2, GMNC, MYRF-AS1, USP33, RPL22, SLC71A1, FKBP6, LOC285740, EIF2A, NSMCE1, CD37, KRT222, PRDX1, HCG22, UCHL3, ZFAND4, C1orf174, PCBD2, DRC5, CDHR1, GLUD1, CWF19L1, PRG3, CNGB3,
ADAMTS12, CILP2, GABRA4, RASL11A, RDH8, LRRC20, SYNGR2, CCDC6, CHCT1, SLC25A28, C17orf75, NR2C1, ZNF639, RXFP1, RNASE7, LOC100130815, LPCAT4, C3orf49, BCAN, ADCY10, SASS6, EPHA10, PTBP2, KANK4, HPS3,
SYNPR, CCDC125, CCDC116, PDE6B, NIPAL4, POLR3A, MYL1, SMCO4, LCOR, CFAP43, LTA4H, UPK3B, UCN3, ADK, DPPA2, CLCNKB, OGA, SAC3D1, LURAP1, TOPORS, HOATZ, KHDRBS1, EIF2S3, WNT6, CLSTN2,
SLC7A3, C3orf36, IQCB1, PUS7L, CD226, YAF2, VPS13A, NSUN5, HTR1B, CCDC9, FIBCD1, RPL5, ZNF385D, TRERF1, RACGAP1, ZNF48, EML4, RBKS, KRT71, COMMD2, MEDAG, TRIM25, NOXRED1, LOC100505570, ATXN8OS,
TMEM277P, FMR1, LOC100652999, MARCHF5, PPRC1, SIAH2, ANAPC16, DOC2A, ADGRA1, GHITM, SLC26A1, LOC154872, COMTD1, AHSG, IFNK, CNTN1, MASP2, HAO2, ABRAXAS2, NHERF1, JPT1, FAM181A-AS1, KIR2DL4, CD93, DISC1,
FLJ22184, IZUMO2, GPR84, RAD51B, UCK2, TMIGD2, DNAAF11, MKNK2, MRPS16, C2orf15, SGPL1, ZNF334, AMELX, CD274, MLNR, KRT86, SIRT1, PRICKLE3, DDX18, SLC35A3, PAX4, PAGE5, ANXA7, CEMP1, EZR,
TEDDM1, NOLC1, TRMT13, BSND, SMOC1, APOBEC2, KCNK16, CHST8, SERPINC1, CNTN6, MTHFD2, INTS11, CRB2, PUSL1, VIL1, CIB3, PARG, PCK2, KDM4C, RPS6, WRAP73, SLC1A7, APOH, HSPA14, PPHLN1,
GKAP1, TMOD4, TENT5D, PKN2, TPTE, G6PC2, CXCR2, ST6GALNAC4, SYNGR4, TAS2R8, RAPGEF1, TP63, LRRC25, RTN3, SFXN4, ALOX12P2, GTPBP4, PGF, SLC11A2, SSPOP, TRPM5, CAMK2G, FOXR1, TDRD9, ZRANB1,
DARS1, CATSPERB, SHH, EXOSC1, SPOCK2, ADRA1D, RNASE6, DVL1, OR2W1, TRUB1, LOC440704, EPB41, MAPK8, ARHGAP25, MAPK9, VPS35, MS4A5, LOC100286922, AGPS, GCH1, BAAT, CAVIN2, PPP1R13L, FREY1, CHCHD1,
SLC38A1, FAM110D, ADIPOQ, DDX21, MS4A12, NNAT, SEPTIN1, HAS1, ZNF511, GPT2, GJD2, CISD1, ERC2-IT1, CACUL1, KHDC1
